Gene set: postsynaptic density
Species: Homo sapiens
Database: Harmonizome dataset COMPARTMENTS Curated Protein Localization Evidence Scores
Description: The postsynaptic density is a region that lies adjacent to the cytoplasmic face of the postsynaptic membrane at excitatory synapse. It forms a disc that consists of a range of proteins with different functions, some of which contact the cytoplasmic domains of ion channels in the postsynaptic membrane. The proteins making up the disc include receptors, and structural proteins linked to the actin cytoskeleton. They also include signalling machinery, such as protein kinases and phosphatases. The postsynaptic density may be part of a neuron or a muscle cell or a glial cell. (Gene Ontology, GO_0014069)
Set type: cellular component
Association: protein-cellular component associations by integrating evidence from manual literature curation
Measurement: association by literature curation

Genes (87):
- NLGN4X (neuroligin 4 X-linked)
- SPOCK1 (SPARC (osteonectin), cwcv and kazal like domains proteoglycan 1)
- DTNBP1 (dystrobrevin binding protein 1)
- MPDZ (multiple PDZ domain crumbs cell polarity complex component)
- CACNA1C (calcium voltage-gated channel subunit alpha1 C)
- NCS1 (neuronal calcium sensor 1)
- DNM2 (dynamin 2)
- HOMER2 (homer scaffold protein 2)
- ANKS1B (ankyrin repeat and sterile alpha motif domain containing 1B)
- CABP1 (calcium binding protein 1)
- GPER1 (G protein-coupled estrogen receptor 1)
- SIPA1L1 (signal induced proliferation associated 1 like 1)
- DNM3 (dynamin 3)
- GRIN1 (glutamate ionotropic receptor NMDA type subunit 1)
- NETO1 (neuropilin and tolloid like 1)
- DLG4 (discs large MAGUK scaffold protein 4)
- GRIA1 (glutamate ionotropic receptor AMPA type subunit 1)
- SYNDIG1 (synapse differentiation inducing 1)
- CDK5R1 (cyclin dependent kinase 5 regulatory subunit 1)
- STRN (striatin)
- NSMF (NMDA receptor synaptonuclear signaling and neuronal migration factor)
- CACNG8 (calcium voltage-gated channel auxiliary subunit gamma 8)
- CACNG5 (calcium voltage-gated channel auxiliary subunit gamma 5)
- PDLIM5 (PDZ and LIM domain 5)
- RGS14 (regulator of G protein signaling 14)
- MAGI2 (membrane associated guanylate kinase, WW and PDZ domain containing 2)
- SRCIN1 (SRC kinase signaling inhibitor 1)
- SRGAP2 (SLIT-ROBO Rho GTPase activating protein 2)
- SEMA4C (semaphorin 4C)
- NEURL1 (neuralized E3 ubiquitin protein ligase 1)
- CHRNA3 (cholinergic receptor nicotinic alpha 3 subunit)
- SRGAP3 (SLIT-ROBO Rho GTPase activating protein 3)
- CPEB4 (cytoplasmic polyadenylation element binding protein 4)
- CDK5 (cyclin dependent kinase 5)
- CNIH2 (cornichon family AMPA receptor auxiliary protein 2)
- AXIN1 (axin 1)
- GRM1 (glutamate metabotropic receptor 1)
- GRM5 (glutamate metabotropic receptor 5)
- LRP4 (LDL receptor related protein 4)
- PTK2B (protein tyrosine kinase 2 beta)
- SHANK2 (SH3 and multiple ankyrin repeat domains 2)
- AXIN2 (axin 2)
- CRIPT (CXXC repeat containing interactor of PDZ3 domain)
- ADD1 (adducin 1)
- ITPR1 (inositol 1,4,5-trisphosphate receptor type 1)
- YWHAZ (tyrosine 3-monooxygenase/tryptophan 5-monooxygenase activation protein zeta)
- FYN (FYN proto-oncogene, Src family tyrosine kinase)
- IFNGR1 (interferon gamma receptor 1)
- ALS2 (alsin Rho guanine nucleotide exchange factor ALS2)
- HOMER3 (homer scaffold protein 3)
- PLCB4 (phospholipase C beta 4)
- NETO2 (neuropilin and tolloid like 2)
- ITGA8 (integrin subunit alpha 8)
- LZTS1 (leucine zipper tumor suppressor 1)
- MIB1 (MIB E3 ubiquitin protein ligase 1)
- MYD88 (MYD88 innate immune signal transduction adaptor)
- EPS8 (EGFR pathway substrate 8, signaling adaptor)
- DAB1 (DAB adaptor protein 1)
- SHARPIN (SHANK associated RH domain interactor)
- P2RX6 (purinergic receptor P2X 6)
- P2RX4 (purinergic receptor P2X 4)
- P2RX2 (purinergic receptor P2X 2)
- FBXO45 (F-box protein 45)
- CHRNA7 (cholinergic receptor nicotinic alpha 7 subunit)
- LRP8 (LDL receptor related protein 8)
- EPHA4 (EPH receptor A4)
- LYN (LYN proto-oncogene, Src family tyrosine kinase)
- SOS1 (SOS Ras/Rac guanine nucleotide exchange factor 1)
- KLHL17 (kelch like family member 17)
- ADAM10 (ADAM metallopeptidase domain 10)
- DRD2 (dopamine receptor D2)
- ADORA1 (adenosine A1 receptor)
- CHRFAM7A (CHRNA7 (exons 5-10) and FAM7A (exons A-E) fusion)
- DBNL (drebrin like)
- GRIN2C (glutamate ionotropic receptor NMDA type subunit 2C)
- GRM3 (glutamate metabotropic receptor 3)
- CHRM1 (cholinergic receptor muscarinic 1)
- CAMK2N1 (calcium/calmodulin dependent protein kinase II inhibitor 1)
- GRIK5 (glutamate ionotropic receptor kainate type subunit 5)
- GRIK2 (glutamate ionotropic receptor kainate type subunit 2)
- ARRB1 (arrestin beta 1)
- ARRB2 (arrestin beta 2)
- DLG1 (discs large MAGUK scaffold protein 1)
- ACTB (actin beta)
- RAB8A (RAB8A, member RAS oncogene family)
- RAB8B (RAB8B, member RAS oncogene family)
- PTCH1 (patched 1)
